midbody
Rattus norvegicus, Gene Ontology annotations

A thin cytoplasmic bridge formed between daughter cells at the end of cytokinesis. The midbody forms where the contractile ring constricts, and may persist for some time before finally breaking to complete cytokinesis.

Identifier: GO:0030496
Parent terms: is a cellular anatomical structure
Child terms with annotated genes: Flemming body (21)
Aspect: cellular component
Evidence codes: EXP inferred from experiment; IBA biological aspect of ancestor; IDA direct assay; IEA electronic annotation; ISO sequence orthology; ISS sequence or structural similarity

Genes annotated directly (25):
- Cep44 (centrosomal protein 44): located in, ISS; IEA
- Lzts2 (leucine zipper tumor suppressor 2): located in, IDA PMID:17351128; IEA
- Chmp3 (charged multivesicular body protein 3): located in, IDA PMID:18076377; IEA; ISO
- Aurkb (aurora kinase B): is active in, IBA | located in, IDA PMID:9450992; ISS; IEA; ISO
- Cit (citron rho-interacting serine/threonine kinase): located in, IDA PMID:17534152
- Katnb1 (katanin regulatory subunit B1): located in, IDA PMID:17351128
- Spast (spastin): colocalizes with, ISS | located in, IEA; ISO
- Stx2 (syntaxin 2): located in, IDA PMID:12737809
- Cdkl5 (cyclin-dependent kinase-like 5): located in, ISS
- Rdx (radixin): located in, IDA PMID:1707055
- Exoc7 (exocyst complex component 7): is active in, ISO
- Arf6 (ARF GTPase 6): is active in, IEA; ISO
- Dnm2 (dynamin 2): located in, EXP PMID:21195118; EXP PMID:9725914; IEA
- Mitd1 (microtubule interacting and trafficking domain containing 1): colocalizes with, IBA; IEA | located in, IEA; ISO
- Poldip2 (DNA polymerase delta interacting protein 2): located in, IDA PMID:18843206
- Flcn (folliculin): colocalizes with, ISS; IEA | located in, ISO
- Abraxas2 (abraxas 2, BRISC complex subunit): colocalizes with, IEA | located in, ISO
- Usp50 (ubiquitin specific peptidase 50): is active in, IBA
- Vamp8 (vesicle-associated membrane protein 8): located in, IEA | part of, IDA PMID:12737809
- Kif3b (kinesin family member 3B): located in, IDA PMID:14709720
- Cyld (CYLD lysine 63 deubiquitinase): colocalizes with, ISS | located in, ISO
- Pdxp (pyridoxal phosphatase): colocalizes with, ISS | located in, ISO
- Rhoa (ras homolog family member A): located in, ISS; IEA
- Syne1 (spectrin repeat containing nuclear envelope protein 1): located in, IDA PMID:14709720
- Aspm (assembly factor for spindle microtubules): located in, IDA PMID:17534152; IEA; ISO

Genes annotated directly: located in, ISS; IEA; ISO (32):
Mical1, Plk1, Hnrnpu, Gnai2, Ist1, Mak, Septin12, Agbl5, Ccdc146, Sirt2, Atxn10, Dapk3, Firrm, Txndc9, Map7d1, Pitpnm1, Rab8a, Exoc3, Pkn2, Pkn1, Birc5, Ankrd54, Exoc5, Cdc42, Katna1,
Nudc, Ralb, Vps4a, Chmp5, Map7d2, Luzp1, Pik3c3

Genes annotated directly: located in, ISO (42):
Ran, Nek2, Chmp4c, Ssna1, Lats1, Dctn3, Chmp2a, Safb, Chmp1b, Ttc23l, Anxa2, Psrc1, Keap1, Clic4, Crmp1, Pin1, Rap2a, Kif20a, Kif13a, Alkbh4, Iqgap1, Zfp330, Racgap1, Ctnnd1, Ptpn13,
Triobp, Mark4, Myh10, Ccdc66, Mical3, Tacc1, Anxa11, Anln, Ciao2b, Ptch1, Kif23, Erh, Cep126, Hspa5, Arl2bp, Ube2m, Chmp2b

Genes annotated directly: located in, IEA; ISO (52):
- Cenpf (centromere protein F)
- Ankle1 (ankyrin repeat and LEM domain containing 1)
- Ddx11 (DEAD/H-box helicase 11)
- Arl8b (ARF like GTPase 8B)
- Kif14 (kinesin family member 14)
- Zfyve19 (zinc finger FYVE-type containing 19)
- Spart (spartin)
- Rab11fip3 (RAB11 family interacting protein 3)
- Gem (GTP binding protein overexpressed in skeletal muscle)
- Nme4 (NME/NM23 nucleoside diphosphate kinase 4)
- Uvrag (UV radiation resistance associated)
- Chmp7 (charged multivesicular body protein 7)
- Shcbp1 (SHC binding and spindle associated 1)
- Ppp1cc (protein phosphatase 1 catalytic subunit gamma)
- Kif4a (kinesin family member 4A)
- Ctdp1 (CTD phosphatase subunit 1)
- Mapre3 (microtubule-associated protein, RP/EB family, member 3)
- Klhl9 (kelch-like family member 9)
- Cdca8 (cell division cycle associated 8)
- Ccdc69 (coiled-coil domain containing 69)
- Birc6 (baculoviral IAP repeat-containing 6)
- Osgin1 (oxidative stress induced growth inhibitor 1)
- Chmp4b (charged multivesicular body protein 4B)
- Cenpe (centromere protein E)
- Ect2 (epithelial cell transforming 2)
- Pkp4 (plakophilin 4)
- Chmp1a (charged multivesicular body protein 1A)
- Hsp90b1 (heat shock protein 90 beta family member 1)
- Eml4 (EMAP like 4)
- Slc2a1 (solute carrier family 2 member 1)
- Hepacam2 (HEPACAM family member 2)
- Mtcl2 (microtubule crosslinking factor 2)
- Septin1 (septin 1)
- Vps37b (VPS37B subunit of ESCRT-I)
- Ccdc124 (coiled-coil domain containing 124)
- Sccpdh (saccharopine dehydrogenase (putative))
- Sh3glb1 (SH3 domain -containing GRB2-like endophilin B1)
- Arl8a (ARF like GTPase 8A)
- Eml3 (EMAP like 3)
- Chmp6 (charged multivesicular body protein 6)
- Prc1 (protein regulator of cytokinesis 1)
- Septin7 (septin 7)
- Rcc2 (regulator of chromosome condensation 2)
- Kif20b (kinesin family member 20B)
- Cdk1 (cyclin-dependent kinase 1)
- Ankrd45 (ankyrin repeat domain 45)
- Gdi1 (GDP dissociation inhibitor 1)
- Nat10 (N-acetyltransferase 10)
- Ttc28 (tetratricopeptide repeat domain 28)
- Urb2 (URB2 ribosome biogenesis homolog)
- Tbck (TBC1 domain containing kinase)
- Trappc14 (trafficking protein particle complex subunit 14)

Genes annotated directly: is active in, IBA | located in, IEA; ISO (4):
- Incenp (inner centromere protein)
- Mplkip (M-phase specific PLK1 interacting protein)
- Rab11fip4 (RAB11 family interacting protein 4)
- Usp8 (ubiquitin specific peptidase 8)

Genes annotated directly: is active in, IBA | located in, ISS; IEA; ISO (6):
- Cep55 (centrosomal protein 55)
- Jtb (jumping translocation breakpoint)
- Klhdc8b (kelch domain containing 8B)
- Map10 (microtubule-associated protein 10)
- Tex14 (testis expressed 14, intercellular bridge forming factor)
- Zfyve26 (zinc finger FYVE-type containing 26)

Genes annotated directly: is active in, IBA | located in, ISO (6):
- Entr1 (endosome associated trafficking regulator 1)
- Entr1l3 (endosome associated trafficking regulator 1 like 3)
- Entr1l1 (endosome associated trafficking regulator 1 like 1)
- Mtcl1 (microtubule crosslinking factor 1)
- Entr1l2 (endosome associated trafficking regulator 1 like 2)
- Aurkc (aurora kinase C)

Genes annotated directly: located in, IEA (9):
Ssh1, Septin2, LOC134483113, Svil, Rnf8, LOC134483166, LOC102550225, Septin7-ps5, Chmp4bl1

Genes annotated directly: located in, ISS; ISO (5):
Arl3 C20h6orf89 Gnai1 Gnai3 Rack1

Further genes annotated to more specific terms (11):
- Exoc6 (exocyst complex component 6)
- Pdcd6ip (programmed cell death 6 interacting protein)
- Nup62 (nucleoporin 62)
- Exoc1 (exocyst complex component 1)
- Exoc2 (exocyst complex component 2)
- Vps4b (vacuolar protein sorting 4 homolog B)
- Cntrl (centriolin)
- Tsg101 (tumor susceptibility 101)
- Capg (capping actin protein, gelsolin like)
- Exoc4 (exocyst complex component 4)
- Rala (RAS like proto-oncogene A)
